Set: ces3
Species: Homo sapiens
Database: Harmonizome dataset GeneRIF Biological Term Annotations
Description: carboxylesterase 3. This gene encodes a member of the carboxylesterase large family. The family members are responsible for the hydrolysis or transesterification of various xenobiotics, such as cocaine and heroin, and endogenous substrates with ester, thioester, or amide bonds. They may participate in fatty acyl and cholesterol ester metabolism, and may play a role in the blood-brain barrier system. This gene is expressed in several tissues, particularly in colon, trachea and in brain, and the protein participates in colon and neural drug metabolism. Multiple alternatively spliced transcript variants encoding distinct isoforms have been reported, but the biological validity and/or full-length nature of some variants have not been determined.[provided by RefSeq, Jun 2010] (NCBI Entrez Gene Database, 23491)
Set type: biological term
Association: gene-biological term associations from literature-supported statements describing functions of genes
Measurement: association by literature curation

Genes (2):
- CES1 (carboxylesterase 1)
- CES3 (carboxylesterase 3)
